Organism: Homo sapiens
Source: ChEA3 tissue library, cervix
Content: genes co-expressed with the factor in samples of this tissue

Co-expressed genes (300):
SLC16A11, CHPF2, COL11A2, EXOC3L1, ARVCF, VGF, CHPF, PCYT2, ADAMTS15, SLC52A2, TP53I13, VPS18, KLHDC7A, FCSK, IGSF3, MAPK7, SYNDIG1L, BSN, DVL2, E4F1, HSF1, N4BP3, THEM6, RIMBP3, AP5Z1,
PHB2, GLI4, GRN, HPS6, SLC4A2, MAFG, MIIP, CRYGN, CLCN7, STK11IP, GRIN2C, SUSD2, CASKIN2, TMEM250, FIBCD1, LZTR1, PPP1R16A, LRRC14, ABTB2, BRAT1, MVD, TAS1R3, PNPLA6, GMPPB, CES2,
TIGD5, SLC66A1, PYCR3, DALRD3, STEAP3, ZNF646, WDR81, PTGFRN, CD276, TEDC2, ABHD8, NAGLU, EME2, AC027612.4, DAG1, EXTL1, ABCB8, GPRC5C, FLYWCH1, FASTKD4, UAP1L1, MAPK12, COL6A5, FSCN2, MIB2,
PCNX3, LMF2, GPT, MEGF8, GCAT, VWA5B2, POLRMT, BIN1, CHTF18, ARFGAP1, RP11-766F14.2, ZFTRAF1, EPHB4, GPS1, KIF26A, AXIN1, SHARPIN, RABL6, CAPN10, TONSL, SBF1, KLHL17, GDF15, TBL3, NDOR1,
CLSTN1, POR, MYL5, RP11-175B9.2, RP11-295K3.1, JMJD4, RP5-1187M17.10, FUT7, METRN, OPLAH, FBXL15, TCAP, WDR24, HIP1R, LRRC45, RP11-383J24.2, LRFN4, FREY1, RBP3, FASTK, PTPRS, PLEKHH3, ZNF213, SELENOM, FGF1,
PICK1, HDAC10, LLGL1, TMEM132A, ZNF598, RFNG, FAM53B, RELT, DGCR6, NOTCH2, DUS1L, ADCK5, SLC49A3, THAP7, ASPSCR1, PKMYT1, PKN3, DVL1, TRIM47, AJM1, BBC3, AMDHD2, FAAP100, NACC2, CCDC34P1,
CBARP, SLC33A2, PIM3, FBXL19, CCDC188, VPS28, SCRIB, USP19, PIGQ, PATZ1, MIEF2, RHOT2, SIRT7, HDAC5, SPSB3, PSAP, ABCA7, MIGA2, SHROOM3, RHPN1, SIX5, PNKP, IRF2BP1, SLC39A13, RAB11FIP3,
WFS1, ZBTB17, IL17RC, TMEM198, MCRIP2, UGT2B26P, ENTPD8, KRABD3, HAGHL, YJU2B, CEP131, WDR90, TRMT2A, PLEKHF1, TRBV14, SACK1G, DNAAF8, AC000078.5, RNF123, DAPK3, PRAP1, DGKQ, RPUSD1, NT5C, NAPRT,
TMEM115, TRAF4, CARMIL2, NYAP1, RGS9BP, OSBPL7, NOTUM, RNF112, HKDC1, FAM53A, UBALD1, TMEM43, YDJC, FBXL9P, RANBP1, NCLN, STARD3, MRTFA, DCAF15, CA15P1, KAZALD1, GPAA1, TARBP2, AANAT, FBXL6,
IGF2R, DNASE1L2, CC2D1B, FBXW5, CCN3, ZNF446, ACD, TRABD, SLC12A4, KIFC2, RECQL4, SNAPC4, LRRC8E, PPP1R3F, PIDD1, DAGLA, ASPNAT, CABIN1, MAP3K10, SLC16A3, GRK6, BCAR1, SLC25A10, PKD1, MBD3,
HCFC1, ZDHHC8, TPRN, RAC3, NECAB3, NCAPH2, ATXN7L3, BRD1, PISD, KB-226F1.4, CHST3, SLC26A6, ABHD17A, ADAT3, CCDC61, REXO1, ANKRD9, AP5B1, DHCR7, GPR62, CIMAP1B, GALK1, TYK2, MAMDC2, DGCR2,
SELENOO, NTN3, DUS3L, RPS2P28, CCDC78, IFITM5, GAS2L1, C8orf82, HES4, MST1, TSSK5P, MATN2, PEX11G, BEGAIN, TAF1C, FAT1, LZTS2, FBN1, SLC2A6, ANTKMT, TELO2, ATG4D, GBF1, EGLN2, BAX

Transcription factor: SNAI3 (snail family transcriptional repressor 3)
